Organism: Homo sapiens
Source: miEAA, NPInter precursor

microRNAs (2):
hsa-mir-148a, hsa-mir-206

microRNA set: NONHSAG000921
